# lymphoblastic leukemia cell line

Organism: Homo sapiens
Source: Harmonizome dataset TISSUES Text-mining Tissue Protein Expression Evidence Scores
Set type: tissue
Association: protein-tissue associations from automated text-mining of biomedical literature
Measurement: association by text-mining

Lymphocytic leukemia cell line characterized by an abnormal increase in the number of lymphoblasts. (BRENDA Tissue and Enzyme Source Ontology, BTO_0000739)

Genes (1420):
CASP8 CASP3 LCK ANXA5 IL2 FASLG CD4 DCK FADD TNFSF10 FPGS DHFR CASP9 TP53 TYMS PARP1 NFAT5 PLCG1 JUN BAX BCL2L1 ERVW-1 TAT CD247 TNF
FYN SRC IL2RA NFKBIA AKT1 CDA CD19 LCP2 CD7 ITGA4 GRB2 CBL ASRGL1 XIAP CASP10 BCL2 IFNA1 PTPN11 DNTT PTPA DGUOK CD69 TFRC TOM1 FN1
REL ABCB1 ITGA5 ICAM1 VCAM1 CD5 VAV1 CASP2 GART PTPRD CCR5 CXCL12 PTPN12 CCND3 CASP6 TOP1 CHL1 CDK2 ABL1 MAPK8 PNP TRAC AIFM1 SYK TMEM132D
LAT IGHV3-30 ADA CARD17P SPN ACOT1 SATB1 PRF1 TXN CD2 CD58 GZMB HSP90AB1 CD34 PSMB5 UHRF1 CTPS2 CD81 APOBEC3G BCR DIABLO ITK BCL11B ASNS PPIA
TNFRSF10B CFLAR RELA CASP7 CD3G CCNB1 EVPL SLC29A1 BCL2L11 MDM2 APAF1 TF HDAC9 CDK4 FOS ATL2 INPP5D PRKDC DTYMK BTK CD59 CDKN2A CD1A PTPN3 HRAS
NR3C1 DNMT1 C1GALT1C1 TNFRSF1A CREB1 BIRC5 MYC CD80 CRKL HLA-A CD28 PAK2 CD9 ITGAL CSF2 H2AX CD22 MTAP ATM CXCR4 CDKN1A AKAP8 JAK3 ATIC CALM3
CALM2 STAT1 CALM1 IMPDH1 PDE6D TAL1 ETS1 FASTK TK1 HSP90AA1 DCTD NT5E CD47 TNFSF13B IL1A IL1B ETV6 CD44 MTOR PTEN CD53 NUCLEOLIN TMEM123 NPM1 LYN
MYB TPMT IL4 CCNT1 BID SMPD2 GSTA3 DHX32 JUND GSTA4 GSTA2 ICAM3 UGCG HLA-B ABCC3 B2M GSTA1 NFKBIB HLCS EIF3M DNMT3B RIPK1 TCF3 CRK FKBP1A
ZNF43 LMNB1 HSPA4 CACNA2D4 CYTH1 CAT DDX51 SELL CDK6 GGH LTA RNASEL GAPDH SMPD1 STAT5A CD82 CD40 SLC35G1 CDKN2B CCR9 CD38 KNTC1 ZFAT CDK1 DPP4
RASGRP1 BPIFC ACTG1 BIRC2 STIM1 LGALS1 TLX3 MCRIP2 STAT3 BIRC3 C6orf120 JAK1 RUNX1 IKBKB CD40LG SF3A3 PREB PRDX5 OR10A4 NCAM1 PLEK ARHGAP44 CDC25C TMEM11 IKZF1
BCAR1 SRSF7 CD86 CD55 CCL25 SIT1 TOP2B SERPINH1 LPO DAXX EZR FBXO6 H4C3 H4C2 H4C1 H4C6 H4C5 H4C4 H4C12 H4C11 H4C9 H4C8 H4C15 H4C14 IL2RG
H4C13 H4C16 CTPS1 IMPDH2 TLX1 HDAC1 TRIM39 SELE FOLR1 CAST GNG8 FUT7 EGR1 TRIM5 ACTB ECHDC3 KMT2A TNFRSF10A BRD4 TSPO DNAH8 CNOT9 VPS50 B3GAT1 GADD45GIP1
CXCR1 SKAP1 WAS PAX5 FOLR2 GLB1 COLGALT1 ARHGDIA SOD2 TYK2 PRR5L TOP3A FAF1 IFNGR2 HTRA2 RB1 JAK2 DRG2 OAT CADM1 NBPF9 NBPF15 CENPV TAPT1 NFATC2
GZMA POLR2J WDR82 CDK9 NOTCH1 CD33 KHDRBS1 ETS2 NBPF10 GRAP2 PCDHGA12 STYK1 HSPA8 MOGS TGFB1 DHODH KLRK1 FUT4 PTPRC METTL9 ULBP2 CD226 SLC5A6 IER2 MAPK3
MSRB2 TMPO CD6 RAC3 NKX2-5 CD276 MME RAC1 SGMS1 EIF4E CD63 CHEK1 ZNF708 ITGA2 GNLY H3-7 CR2 LGALS4 EIF4G1 H3-3B H3-3A TERT ANXA1 PRKCB RAB3IP
ORAI1 IGF1R CTRL AMBP ADK IRF2 EEF1A1 GZMH ALB MAPK14 PTPN1 ULBP3 RPS6KB1 ABCA2 HEXIM2 ATR CHERP ABCC1 SRSF1 DECR1 DNMT3A LGALS9 PPP3CA CDKN1B GLIS2
DNTTIP1 PAFAH2 PTS CXCL8 AVEN ZNF18 EXOC4 STRN3 CNTN2 TYMP APBB1IP YY1 ZHX2 HRG CSN1S1 GLRX XRCC6 GATA3 ITGB2 HPRT1 CD79B PPP1R10P1 BACH2 IL3 POU2F1
CCND2 CCKBR RCSD1 FCER2 SLC29A2 MSH2 PPP1CA ITPR1 CCND1 IFNB1 LYNX1 SERPINB9 NUP88 PPP6C RPL38 CD1B FBXO10 CCL3L1 GADD45A SPHK2 MSN LMO2 PPP2CA CCL3 PPP5C
ACP3 PPP3CC KCNN2 EIF4G3 CABS1 TUBA1A PTK7 RPS11 MNX1 SELPLG PPP2CB POU2F2 DPP8 KLRC3 CD3D BST2 ADCY2 USP16 GLIPR1 TNFSF8 SLC28A2 VIL1 ZNF33A PCNA PRIM1
GAB2 PPEF1 ASB1 RAG2 AFF1 PPP1CB IL7 IL16 PWP1 ABCG2 MPO PRKD2 CD37 FLT3 NUDT1 IGHD3-10 PPP3CB ZBTB16 MZF1 MMP2 ADAM28 RNASE1 MX2 ADAM15 PNO1
PLK1 LAT2 LEF1 MGAM CANX VTCN1 CTSS U2AF2 HCFC1 C1GALT1 BECN1 EDC4 CDC42 PPP3R1 HS6ST3 ESRRA PPP1CC CAPN2 NFYA HLA-C MSRA RO60 UBE3B NUMA1 POLR2F
RAC2 IL10 CALR F2 RDX P4HB GHITM IL6 PRKCA PALM2AKAP2 PTPN6 ARV1 H2AC14 H2AC7 H2AC12 H2AJ PMAIP1 AATF LY6H MACROH2A2 SRGN H2AC17 H2AB1 H2AB2 H2AZ2
EIF2AK4 H2AC11 GRAP ATP2A3 ZNF16 H2AC8 H2AC4 TXK ULBP1 ITPR3 TCERG1 RHBDD1 MAPK1 CEBPE TRAF3 CDKN2D SH2B3 EIF4EBP1 CREBBP SPIB BIRC7 GIMAP5 MCM6 ATRIP ST6GALNAC4
PPP4C GBGT1 PLD3 LUC7L3 PPIB BLNK RANBP1 DOCK2 FKBP5 CDC25A AK6 MAPK9 HBZ MAPK15 CXCR2 MICA MACROH2A1 APRT CCR7 MBP MAT2A TNS1 BTNL9 USP11 PXN
CFL1 SNRPE RBM25 SRSF5 SIGLEC9 ADAM17 PDE4A PRAP1 NMT1 STAT6 CLNS1A MAP4K5 IRF1 SIGLEC14 EPHB6 GNG12 DMWD SP1 PSMG1 SNRNP27 ID1 TBL1XR1 MAP4K2 MTMR1 MMP9
IKBKG DIDO1 CEACAM1 ARHGAP8 CCR4 POLD1 BATF SLCO3A1 ALG3 NECTIN2 ELAVL1 LTF PPAT GLYCAM1 MOAP1 ABCC4 DOCK5 CHML SNED1 PBX1 LIG4 CAMK4 PHB2 KLF2 SMARCA4
KRAS BTN3A2 CDC50A TARS1 MIR17 SLURP1 SIRT2 MERTK TNFRSF13B RAG1 MIA2 CD24 FYB1 HLA-F HCG4P11 H3-5 HLA-E MAT2B MAP4K1 PSEN1 C1R EIF2AK2 CCL15 CD244 CD99
MKRN3 LDB3 ZNF195 H2BC26 H2BC18 H2BC9 ZNF347 APOBEC3H H2BC5 MAP2K4 NFATC1 PFKFB2 HCK FLNB CSK HNF4A CCR2 NAA20 H2BC1 RELB DGKZ GDI2 CYFIP2 KLRB1 WNT16
IL6R PDPK1 PPP2R5C RNASEH2A RORA EGFR MINK1 TSG101 ABL2 IGHV4-34 ITGAM CARS1 CTLA4 H2BC7 H2BC4 FKBP4 IL15 GIN1 MAPK11 THAP1 ADAM7 ADAR GSK3B DCXR APOBEC3D
MIR187 VDAC1 GSTP1 CXCL6 NFKBIL1 VAMP7 DNASE1L3 RGS16 IL4R RPL23A CD46 ZSCAN1 TRAF4 CXCR3 KDM1A ST6GAL1 TSPAN7 ANXA6 ILF3 XIRP1 PKN1 LYL1 PAX2 STMN1 MICB
HNRNPA2B1 HNRNPA1 PHB1 MTX3 ABCE1 CD72 SLC17A9 DPP9 B4GALT6 CCR1 PTGER4 TMSB4X TMEM53 C1QBP PEG10 APBA1 IGHV4-39 IGLV7-43 EHMT2 NFIL3 NELFB RAB5C YWHAE MAP3K20 PNMA6A
MUS81 CAMKV TXNIP CNTLN PACSIN2 RNLS CSPG4 DOK1 PIGF CCRL2 DNAJA1 EIF3I LRP1B SIGLEC10 MMP28 CILK1 NFKBIE NKX6-1 SLC2A14 ITGA6 PIF1 BCL2L10 PPP1R13L FUT8 PSMB8
ST6GAL2 HOXB8 GCAT CTU2 SLC1A7 RECQL4 DUSP1 RASA1 ADORA3 TXNRD3 SLC4A3 AKAP1 MCM4 HOXB5 CLEC16A MTHFD1 RCAN1 CCAR1 PRKAR2B DCLRE1C VRK1 TENT4A PTPRA MAML1 SDHC
DYNC1H1 SLC19A1 VPREB1 ZFP36 EBF1 HECA SLC28A1 NT5C2 RRM1 CD74 CXCR5 GRIN3B MAG EHMT1 SLC14A2 MMUT KAT5 MIR22 EED IL1RN CCT2 B3GALNT1 MAPRE1 UPP1 POU2AF1
AOX1 SDHD SDHB PIM2 SELENBP1 CAND2 CST7 REV3L DEK UCK1 POLDIP3 UCKL1 UCHL3 PLAGL1 MED10 CYP51A1 DDN PDS5B MED28 PTPRF GRM8 SCYL1 MVP HNRNPU ASXL1
UCK2 TSC22D3 AKT1S1 ITGAE YRDC C4A NUCKS1 ISG20 CFH CLTA KDM1B NCS1 RPP21 MCOLN1 IL7R CES1 SRSF4 CCNF MRPL12 STARD3 IRF4 MTO1 NFYB CACNA2D3 CSF3R
PTGDR URI1 RBSN HRK APOBEC3B HS6ST2 HINFP PTGFR DNAJB1 LOX IGF2 BTG2 GRIK4 IGBP1 STAT2 NME1 MMP25 GNB1 GUCA1B MAPKAPK2 LGALS3 PROCR HMGB2 NUP214 HMGA1
BNIP1 PTPRCAP SMAD7 SSB EZH2 PPIF MT4 PTPN22 TRAF1 SMARCA1 DFFB EGR3 NFU1 TRADD KCNK2 MGAT4C MPZL1 AHRR MTRR FAU HAX1 ABCC5 AKAP11 ENDOG EXOC6
TLE3 AHCY HINT1 CD8B DAP3 TIAL1 CISH FDX1 RANGAP1 ESYT1 GSDME PTK2 SET SKP2 OPRPN PDLIM7 CD1E FKBP2 TNFRSF25 HEBP2 TYRO3 MARK3 SFTPA2 PDCD11 CIITA
PEF1 MAPT SRP72 CSNK2A1 FES PAK1 CCL7 CHAT FUT2 ABCA3 CIP2A MMP16 TARS2 ABCB4 ABCB7 UBIAD1 HLTF CDK10 RERE STAT5B SYVN1 GNE PRPS2 CPSF4 RAB2A
SOCS2 AKAP17A SOS1 HIF1AN MIR100 MSLN KPNA2 RDH5 BOC GRHL1 PRKACB IFNA21 UTF1 NCOA1 PLA2G4A TKT TPI1 RAB11B ZFX IFNA17 SCN3A S100A4 ALDH4A1 GUK1 RAN
PDE8A HLA-G TWIST2 HIVEP1 DHPS ADAM10 CD151 TBX1 MTX1 AVP PGLS RFC2 RRAS GRIA4 RBMXL1 CXCL13 SUMO1 SLC67A1 CCL19 SFTPA1 HOXB7 MACROD1 CCR6 BCL2L2 CERS5
SFN WNT10A PFKFB1 F8A1 F8A2 DDX6 ATAD2 EEF2 SOCS3 MPIG6B IRAG2 NDST1 FUT1 COIL HSPA6 GNA15 HDAC3 XRCC4 IL32 ANP32A KIR3DL3 MAN2C1 RAD21 GNA11 MARS1
CD1C CMPK1 DLK1 GNS MGAT4B TRIM45 KIF5B FCHSD2 MYBL2 PARG ASGR2 SCN8A ST3GAL2 PDZK1IP1 DGCR8 RBMX TAGLN2 PICK1 BUB1 ASGR1 MIR146A RNH1 GADD45B UEVLD MIR210
H1-3 IFNAR2 EHD1 CCL21 AK3 GHRH MGAT4A SARS1 CEACAM3 ISG15 BMX SOX2 SLCO1A2 SFMBT1 BCL10 FBXO17 MX1 CDC37 POLB NCCRP1 EPHB4 NRAS CCL20 RHOA MCM8
DEDD ZFYVE9 EIF5A BBC3 LTB4R CDKN1C EP300 BCKDHB NANOG HOXB6 USH2A ZMPSTE24 C3AR1 IDI1 SLC11A1 TNFSF9 AGK ETV4 CBFA2T3 TYROBP TEP1 PDE7A PDCD5 FUT3 GNGT1
PIAS2 ITGAX MLLT1 PRDX6 SLC1A5 BTC SH2D1A LIG1 MADD CACNA1B SPI1 AMFR FBLIM1 KIR3DL2 UBE2N EEF1A2 GRM1 CDKN2C PDE4C ADAM8 DLL1 RRM2B CUL5 PTK2B BCL2A1
CUL1 CCL5 APOB CALCA PTGES3 CRAT PLAUR FER TOX HIVEP2 CHPF IL1R1 KCP TNNT3 SLC17A8 FURIN KMO CNTN5 HADHB NPAT UBC POU4F3 NCOA3 CENPC IL11
TICAM2 NAA50 FBXW7 MNT A4GALT EFNB1 TDG RPS27A AP1M2 TXNRD1 CHRM2 EFNB2 HSD3B2 MAP1LC3B EGLN2 WRNIP1 SLC30A5 OSGEP ARHGDIB PDCL E2F4 CD177 E2F1 ITPA WNT3A
SMAD6 RAPGEF1 AP2M1 FANCB ACAA1 RHD TMC6 CLCN3 SEPTIN9 SLC45A2 TOMM40 FANCD2 KLK7 IFI35 BTD MMP11 ART4 SLC6A7 UBB SLPI NAV3 RCC1 ZAP70 RPL35A H1-5
SPG7 PPP1R14A HMGA2 ATF1 DDX39A PACSIN3 GRIA1 CDK18 PDE1B PRTN3 ID4 MAPKAPK3 GLRX3 APLNR LEMD1 CCT6A SEPSECS F3 MCL1 SKAP2 TRAF2 PLEKHB1 STAC SHB MAPK7
CTSA SKP1 GCA ADSS2 AICDA GRK2 RAB3A PI4KB AASDHPPT ARPP21 FBXO11 PCSK6 PGK1 MBD5 APOH IL21R ATG7 TNFAIP2 EGLN3 SERPINB6 KLRD1 PDE3B FOLH1 TRPV5 YWHAZ
BNIP3 NFKB2 GYPA TRAF6 FADS2 NONO TIA1 SDC1 ENGASE TNFRSF14 HOMER3 C19orf48P ABCB6 CD48 DICER1 SLC22A16 MCM5 RAP1GDS1 GLS LGSN C1QTNF5 CCNA2 RAP1B LY6E LIG3
TRPV6 SLC27A1 RAB27A TSPAN1 FECH PTGS2 EIF4B FOSB ST3GAL4 CCL4L2 GLUL SWAP70 CMIP POLI SLC30A4 PDCD6IP FTL PADI4 SCO2 TSKU AKR1C3 ANPEP SERPING1 CCL4L1 EEF1A1P6
BTF3 BATF2 GRIN2B CNR1 PLAU RBM8A RALBP1 WWOX JUNB IL6ST TNPO3 FCN1 CHST1 CPLX2 NAAA MAN2B1 BCAS3 FGR ESPL1 MKI67 OGG1 SLC9A2 FAXDC2 SLC9A9 TSPAN8
PRKD1 CENPB SP100 OGA RACK1 ERV3-1 SERPINA4 THY1 RRM2 HSF1 TIMM8A INA CCL13 PDGFA VIPR1 CDIPT DAPP1 LY75 MIR181C TFDP1 API5 CXCL5 SLC22A1 NDUFAB1 TGFA
CD79A GLMN CHRNA10 MAP2 PDXK NT5C1A APCS ACRV1 TPR PRLR INSL6 TRIM24 EPHA3 ATG12 TAF15 APH1A SMPD3 DDX1 SORBS1 PAEP
